# negative regulation of RNA splicing

Organism: Drosophila melanogaster
Source: Gene Ontology annotations
Aspect: biological process
Evidence codes: IDA direct assay; IMP mutant phenotype

Any process that stops, prevents, or reduces the frequency, rate or extent of RNA splicing.

Genes annotated directly (5):
- BI-1 (Bax Inhibitor-1): involved in, IDA (has input Xbp1; part of negative regulation of endoplasmic reticulum unfolded protein response) PMID:19328063
- Hrb98DE (Heterogeneous nuclear ribonucleoprotein at 98DE): involved in, IMP PMID:19346337
- LS2 (Large Subunit 2): involved in, IMP PMID:21406555
- sqd (squid): involved in, IMP PMID:19346337
- TBPH (TAR DNA-binding protein-43 homolog): involved in, IDA PMID:15826655

Further genes annotated to more specific terms (2):
- Psi (P-element somatic inhibitor)
- snRNP-U1-70K (small ribonucleoprotein particle U1 subunit 70K)

Identifier: GO:0033119
Parent terms: is a negative regulation of gene expression; is a regulation of RNA splicing
Regulates: negatively regulates RNA splicing
Child terms with annotated genes: negative regulation of mRNA splicing, via spliceosome (2)
